Set: PMC8712938-DataSheet 1.docx-0-TEK TEK
Species: Homo sapiens
Database: Enrichr library Rummagene kinases
Study: PMC8712938
Set type: gene sets mined from supplementary tables of open-access papers
Resource: https://rummagene.com/

Genes (56):
- BIRC8 (baculoviral IAP repeat containing 8)
- CCN6 (cellular communication network factor 6)
- NSD2 (nuclear receptor binding SET domain protein 2)
- NSD3 (nuclear receptor binding SET domain protein 3)
- TERT (telomerase reverse transcriptase)
- TET1 (tet methylcytosine dioxygenase 1)
- TET2 (tet methylcytosine dioxygenase 2)
- TGFBR1 (transforming growth factor beta receptor 1)
- TGFBR2 (transforming growth factor beta receptor 2)
- TIPARP (TCDD inducible poly(ADP-ribose) polymerase)
- TMEM127 (transmembrane protein 127)
- TMPRSS2 (transmembrane serine protease 2)
- TNF (tumor necrosis factor)
- TNFAIP3 (TNF alpha induced protein 3)
- TNFRSF14 (TNF receptor superfamily member 14)
- TNFRSF9 (TNF receptor superfamily member 9)
- TNFSF14 (TNF superfamily member 14)
- TNFSF18 (TNF superfamily member 18)
- TNFSF4 (TNF superfamily member 4)
- TNFSF9 (TNF superfamily member 9)
- TOP1 (DNA topoisomerase I)
- TOP2A (DNA topoisomerase II alpha)
- TP53 (tumor protein p53)
- TP53BP1 (tumor protein p53 binding protein 1)
- TP63 (tumor protein p63)
- TP73 (tumor protein p73)
- TPMT (thiopurine S-methyltransferase)
- TPP2 (tripeptidyl peptidase 2)
- TRAF2 (TNF receptor associated factor 2)
- TRAF7 (TNF receptor associated factor 7)
- TSC1 (TSC complex subunit 1)
- TSC2 (TSC complex subunit 2)
- TSHR (thyroid stimulating hormone receptor)
- TYMS (thymidylate synthetase)
- TYRO3 (TYRO3 protein tyrosine kinase)
- U2AF1 (U2 small nuclear RNA auxiliary factor 1)
- UGT1A1 (UDP glucuronosyltransferase family 1 member A1)
- UGT1A10 (UDP glucuronosyltransferase family 1 member A10)
- UGT1A7 (UDP glucuronosyltransferase family 1 member A7)
- UGT1A8 (UDP glucuronosyltransferase family 1 member A8)
- UGT1A9 (UDP glucuronosyltransferase family 1 member A9)
- UPF1 (UPF1 RNA helicase and ATPase)
- VEGFA (vascular endothelial growth factor A)
- VHL (von Hippel-Lindau tumor suppressor)
- VTCN1 (V-set domain containing T cell activation inhibitor 1)
- WT1 (WT1 transcription factor)
- WWTR1 (WW domain containing transcription regulator 1)
- XIAP (X-linked inhibitor of apoptosis)
- XPC (XPC complex subunit, DNA damage recognition and repair factor)
- XPO1 (exportin 1)
- XRCC1 (X-ray repair cross complementing 1)
- XRCC2 (X-ray repair cross complementing 2)
- XRCC5 (X-ray repair cross complementing 5)
- YAP1 (Yes1 associated transcriptional regulator)
- YES1 (YES proto-oncogene 1, Src family tyrosine kinase)
- ZBTB2 (zinc finger and BTB domain containing 2)
